Set: decreased fluid intake
Species: Mus musculus (genes given as human orthologs)
Database: Harmonizome dataset MPO Gene-Phenotype Associations
Description: reduction in the total amount of fluid taken in over time when compared to the normal state (Mammalian Phenotype Ontology, MP_0011942)
Link: http://www.informatics.jax.org/searches/Phat.cgi?id=MP:0011942
Set type: phenotype
Association: gene-phenotype associations from phenotyping studies of knockout mice
Measurement: association by various assays depending on phenotype

Genes (26):
PHOSPHO1, CISD2, DRD3, CCL3L3, GRIN1, APLNR, CYP11B1, MMP17, BRS3, DRD2, CCR2, GRM5, GRIA3, ADM, GNAS, PTGER1, SLC18A2, ALDH2, GABRA5, HNF4G, TRPV4, MYH1, TRIB2, TRPV1, CCL13,
CACNA1B
